GO term: ATP-dependent polyribonucleotide 5'-hydroxyl-kinase activity
Species: Bos taurus
Database: Gene Ontology annotations
Description: Catalysis of the reaction: ATP + 5'-dephospho-RNA = ADP + 5'-phospho-RNA.
Identifier: GO:0051736
Synonyms: ATP-dependent polyribonucleotide kinase activity; ATP-dependent RNA kinase activity
Parent terms: is a ATP-dependent polynucleotide 5'-hydroxyl-kinase activity
Aspect: molecular function
Evidence codes: IEA electronic annotation; ISS sequence or structural similarity

Genes annotated directly (2):
- CLP1 (cleavage factor polyribonucleotide kinase subunit 1): enables, IEA
- NOL9 (nucleolar protein 9): enables, ISS; IEA
